Organism: Homo sapiens
Source: Orphanet rare diseases and associated genes

Associated genes (1):
- CBL (Cbl proto-oncogene): disease-causing germline mutation(s), PMID:20543203 PMID:20619386

Disease: Noonan syndrome-like disorder with juvenile myelomonocytic leukemia
A rare, genetic, polymalformative syndrome characterized by a Noonan-like phenotype associated with increased risk of developing juvenile myelomonocytic leukemia (JMML). The Noonan-like (NS) phenotype includes dysmorphic facial features (i.e. high forehead, hypertelorism, downslanting palpebral fissures, ptosis, low-set ears, prominent philtrum and short neck with or without pterygium colli), developmental delay, hypotonia and small head circumference. It can be associated with congenital heart defects or cardiomyopathy, ectodermal anomalies, and short stature. The NS phenotype is subtle or even inapparent in a large proportion of subjects, but may occasionally be severe. Leukemia can be the only clinical manifestation of the syndrome.
Identifier: ORPHA:363972
Parent terms: is a Syndrome associated with hypertrophic cardiomyopathy; is a Noonan syndrome and Noonan-related syndrome; is a Rare disorder with a moyamoya angiopathy; is a Polymalformative genetic syndrome with increased risk of developing cancer
